Organism: Homo sapiens
Source: Orphanet rare diseases and associated genes

Associated genes (1):
- GJA1 (gap junction protein alpha 1): disease-causing germline mutation(s), PMID:12457340 PMID:14729836

Disease: Syndactyly type 3
A rare non-syndromic syndactyly characterized by complete and bilateral syndactyly between the 4th and 5th fingers. In most cases, it is a soft tissue syndactyly, but occasionally the distal phalanges may be fused. The middle phalanx of the fifth finger is usually hypoplastic, and the feet are not affected.
Identifier: ORPHA:93404
Parent terms: is a Non-syndromic syndactyly
